cholate 7-alpha-dehydrogenase activity (GO:0008709)
Homo sapiens, miEAA, GO Annotations indirect mature

microRNAs (6):
hsa-miR-34a-5p, hsa-miR-196b-5p, hsa-miR-92a-3p, hsa-miR-124-3p, hsa-miR-320a-3p, hsa-miR-877-3p
